# congenital anomalies of the kidney and urinary tract 2

Organism: Xenopus tropicalis
Source: Alliance of Genome Resources disease annotations
Evidence codes: IEA electronic annotation

A congenital anomalies of the kidney and urinary tract that has material basis in heterozygous mutation in the TBX18 gene on chromosome 6q14.

Associated genes (4):
- bmp4 (bone morphogenetic protein 4): implicated via orthology, IEA based on BMP4 (Hsa)
- mmp9.2 (matrix metallopeptidase 9 gene 2): marker via orthology, IEA based on MMP9 (Hsa)
- tbx18 (T-box 18): implicated via orthology, IEA based on TBX18 (Hsa)
- timp1 (TIMP metallopeptidase inhibitor 1): marker via orthology, IEA based on TIMP1 (Hsa)

Identifier: DOID:0080207
Synonyms: CAKUT2; congenital anomalies of kidney and urinary tract 2; Hydronephrosis Due To Pujo; MCRD; Multicystic Renal Dysplasia, Bilateral; pelvi-ureteric junction obstruction
Parent terms: is a congenital anomalies of the kidney and urinary tract; is a ureteropelvic junction obstruction; is a hydronephrosis; is a ureteral obstruction; is a Multicystic Dysplastic Kidney
